Transcription factor: PPARA (peroxisome proliferator activated receptor alpha)
Species: Homo sapiens
Database: TFLink, small-scale evidence

Targets (85):
- CCND2 (cyclin D2): inferred by curator [TRED]; PMID 17202159
- TUBA1B (tubulin alpha 1b): inferred by curator [ORegAnno, TRRUST]; PMID 29087512, 26578589, 23029400
- ADIPOR1 (adiponectin receptor 1): inferred by curator [TRED]; PMID 17202159
- PDHA1 (pyruvate dehydrogenase E1 subunit alpha 1): inferred by curator [TRED]; PMID 17202159
- IL6R (interleukin 6 receptor): inferred by curator [TRRUST]; PMID 14764586, 29087512
- PLIN2 (perilipin 2): inferred by curator [TRRUST]; PMID 17150915, 29087512
- RETN (resistin): inferred by curator [TRED]; PMID 17202159
- G0S2 (G0/G1 switch 2): inferred by curator [TRRUST]; PMID 20110263, 29087512
- SLC9A1 (solute carrier family 9 member A1): inferred by curator [TRRUST]; PMID 29087512, 19958503
- APOC3 (apolipoprotein C3): inferred by curator [KEGG_via_DoRothEA, TRED, TRRUST]; PMID 11007963, 27899662, 10494028, 17202159, 29087512
- CCND1 (cyclin D1): inferred by curator [TRED]; PMID 17202159
- APOA4 (apolipoprotein A4): inferred by curator [HTRI, TFe_via_DoRothEA, TRRUST]; PMID 22458515, 29087512, 22900683, 19433068
- SOD2 (superoxide dismutase 2): inferred by curator [TRRUST]; PMID 29087512, 19958503
- SLC25A20 (solute carrier family 25 member 20): inferred by curator [TRRUST]; PMID 19748481, 29087512
- CYP1A1 (cytochrome P450 family 1 subfamily A member 1): chromatin immunoprecipitation assay, electrophoretic mobility shift assay, inferred by curator [HTRI, TRED, TRRUST]; PMID 15521013, 17202159, 29087512, 22900683
- APOB (apolipoprotein B): inferred by curator [TRED, TRRUST]; PMID 16542871, 11925428, 17202159, 29087512
- DHRS4 (dehydrogenase/reductase 4): inferred by curator [TRED]; PMID 17202159
- SCGB1D1 (secretoglobin family 1D member 1): inferred by curator [TRED]; PMID 17202159
- PTGS2 (prostaglandin-endoperoxide synthase 2): inferred by curator [TRED, TRRUST]; PMID 17202159, 29087512, 11412039
- UGT1A9 (UDP glucuronosyltransferase family 1 member A9): inferred by curator [TRRUST]; PMID 29087512, 12582161
- IGFBP1 (insulin like growth factor binding protein 1): inferred by curator [TRRUST]; PMID 20110263, 29087512
- SEMA6B (semaphorin 6B): inferred by curator [TRED]; PMID 17202159
- PDK4 (pyruvate dehydrogenase kinase 4): inferred by curator [TRRUST]; PMID 29087512, 15955060
- STAT5A (signal transducer and activator of transcription 5A): inferred by curator [TRRUST]; PMID 29087512, 21542777
- NFKBIA (NFKB inhibitor alpha): inferred by curator [TRED, TRRUST]; PMID 17202159, 14976045, 29087512, 11981037
- CD36 (CD36 molecule (CD36 blood group)): inferred by curator [TRED, TRRUST]; PMID 20110263, 17202159, 29087512, 16713233
- ADIPOR2 (adiponectin receptor 2): inferred by curator [TRED]; PMID 17202159
- GADD45G (growth arrest and DNA damage inducible gamma): inferred by curator [TRED]; PMID 17202159
- IL6 (interleukin 6): inferred by curator [TRRUST]; PMID 15001458, 29087512
- FABP3 (fatty acid binding protein 3): inferred by curator [TFactS_via_DoRothea, TRED]; PMID 17202159, 22761861, 16936205
- ANGPTL4 (angiopoietin like 4): inferred by curator [KEGG_via_DoRothEA, TRED, TRRUST]; PMID 27899662, 15190076, 12099716, 17202159, 29087512
- FABP1 (fatty acid binding protein 1): inferred by curator [TRED]; PMID 17202159
- APOA5 (apolipoprotein A5): inferred by curator [KEGG_via_DoRothEA, TRRUST]; PMID 29087512, 16448983, 27899662
- SERPINE1 (serpin family E member 1): inferred by curator [TRED, TRRUST]; PMID 15631825, 17202159, 29087512, 12667383
- FCER1A (Fc epsilon receptor Ia): inferred by curator [TRED]; PMID 17202159
- CGB7 (chorionic gonadotropin subunit beta 7): inferred by curator [TRRUST]; PMID 29087512, 11564716
- EDN1 (endothelin 1): inferred by curator [TRED]; PMID 17202159
- TXNIP (thioredoxin interacting protein): inferred by curator [TRRUST]; PMID 29087512, 18848838
- CYP2C9 (cytochrome P450 family 2 subfamily C member 9): inferred by curator [TRRUST]; PMID 20178979, 29087512
- CYP4A11 (cytochrome P450 family 4 subfamily A member 11): inferred by curator [TRED]; PMID 17202159
- UCP1 (uncoupling protein 1): inferred by curator [KEGG_via_DoRothEA, TRED, TRRUST]; PMID 17202159, 11875072, 29087512, 27899662
- NOX1 (NADPH oxidase 1): inferred by curator [TRED]; PMID 17202159
- MYC (MYC proto-oncogene, bHLH transcription factor): inferred by curator [TRED]; PMID 17202159
- LPL (lipoprotein lipase): inferred by curator [KEGG_via_DoRothEA, TRED, TRRUST]; PMID 17202159, 29087512, 10634806, 27899662
- APOA1 (apolipoprotein A1): inferred by curator [TRED]; PMID 17202159
- GADD45A (growth arrest and DNA damage inducible alpha): inferred by curator [TRED]; PMID 17202159
- PPARA (peroxisome proliferator activated receptor alpha): electrophoretic mobility shift assay [HTRI]; PMID 22900683, 11981036
- MMP9 (matrix metallopeptidase 9): inferred by curator [TRED, TRRUST]; PMID 17202159, 29087512, 21840940
- TGFB1 (transforming growth factor beta 1): inferred by curator [TRED]; PMID 17202159
- HMGCS2 (3-hydroxy-3-methylglutaryl-CoA synthase 2): inferred by curator [TRED]; PMID 17202159
- ACADL (acyl-CoA dehydrogenase long chain): inferred by curator [TRRUST]; PMID 20110263, 29087512
- NOL3 (nucleolar protein 3): inferred by curator [TRED]; PMID 17202159
- PANK1 (pantothenate kinase 1): inferred by curator [TFactS_via_DoRothea]; PMID 22761861, 14523052
- ELOVL6 (ELOVL fatty acid elongase 6): inferred by curator [TFactS_via_DoRothea]; PMID 22761861, 16564093
- CGB3;CGB5;CGB8: inferred by curator [TRRUST]; PMID 29087512, 11564716
- FADS1 (fatty acid desaturase 1): inferred by curator [TFactS_via_DoRothea]; PMID 22761861, 11792729
- CETP (cholesteryl ester transfer protein): inferred by curator [TRRUST]; PMID 18481130, 29087512
- ACOX2 (acyl-CoA oxidase 2): inferred by curator [TRED]; PMID 17202159
- FGB (fibrinogen beta chain): inferred by curator [TRED]; PMID 17202159
- GADD45B (growth arrest and DNA damage inducible beta): inferred by curator [TRED]; PMID 17202159
- GATA3 (GATA binding protein 3): inferred by curator [TRED]; PMID 17202159
- MLYCD (malonyl-CoA decarboxylase): inferred by curator [TRRUST]; PMID 29087512, 16434556
- SREBF2 (sterol regulatory element binding transcription factor 2): inferred by curator [TRRUST]; PMID 29087512, 16946405
- LIPA (lipase A, lysosomal acid type): inferred by curator [TRED]; PMID 17202159
- CITED2 (Cbp/p300 interacting transactivator with ED-rich tail 2): inferred by curator [TRED]; PMID 17202159
- CYP7A1 (cytochrome P450 family 7 subfamily A member 1): inferred by curator [TRED]; PMID 17202159
- AKT1 (AKT serine/threonine kinase 1): inferred by curator [TRED]; PMID 17202159
- MYB (MYB proto-oncogene, transcription factor): inferred by curator [TRED]; PMID 17202159
- SULT2A1 (sulfotransferase family 2A member 1): inferred by curator [TRRUST]; PMID 20110263, 29087512
- UGT2B4 (UDP glucuronosyltransferase family 2 member B4): inferred by curator [TRED]; PMID 17202159
- PTGS1 (prostaglandin-endoperoxide synthase 1): inferred by curator [TRED]; PMID 17202159
- UCP3 (uncoupling protein 3): inferred by curator [TRED]; PMID 17202159
- APOBR (apolipoprotein B receptor): inferred by curator [TRED, TRRUST]; PMID 17202159, 29087512, 12700342
- CPT1A (carnitine palmitoyltransferase 1A): inferred by curator [KEGG_via_DoRothEA, TRED, TRRUST]; PMID 17202159, 17150915, 29087512, 27899662
- LIPE (lipase E, hormone sensitive type): inferred by curator [TRED]; PMID 17202159
- VEGFA (vascular endothelial growth factor A): inferred by curator [TRED]; PMID 17202159
- ACSL1 (acyl-CoA synthetase long chain family member 1): inferred by curator [KEGG_via_DoRothEA, TRED, TRRUST]; PMID 17202159, 17150915, 29087512, 27899662
- FADS2 (fatty acid desaturase 2): inferred by curator [KEGG_via_DoRothEA, TFactS_via_DoRothea, TRED]; PMID 17202159, 22761861, 15189125, 27899662
- GOT1 (glutamic-oxaloacetic transaminase 1): inferred by curator [TRED]; PMID 17202159
- HMOX1 (heme oxygenase 1): inferred by curator [TRRUST]; PMID 17413033, 29087512
- ELOVL5 (ELOVL fatty acid elongase 5): inferred by curator [TFactS_via_DoRothea]; PMID 22761861, 16564093
- HMGCS1 (3-hydroxy-3-methylglutaryl-CoA synthase 1): inferred by curator [TRED]; PMID 17202159
- ACOX1 (acyl-CoA oxidase 1): inferred by curator [KEGG_via_DoRothEA, TRED, TRRUST]; PMID 20110263, 17202159, 29087512, 27899662
- FABP4 (fatty acid binding protein 4): inferred by curator [TRRUST]; PMID 29087512, 19717768
- PCK1 (phosphoenolpyruvate carboxykinase 1): inferred by curator [TRED]; PMID 17202159
